microRNA set: GO0043433 negative regulation of sequence specific dna binding transcription factor activity
Species: Rattus norvegicus
Database: miEAA, miRWalk GO mature

microRNAs (5):
- rno-let-7a-5p
- rno-let-7d-5p
- rno-let-7e
- rno-let-7e-5p
- rno-miR-494-3p
